Organism: Mus musculus
Source: TransmiR v3, ChIP-seq

Level 1: binding at a predicted promoter (122):
- mmu-mir-8113
- mmu-mir-7677
- mmu-mir-6975
- mmu-mir-695
- mmu-mir-466f-4
- mmu-mir-709
- mmu-mir-380
- mmu-mir-12178
- mmu-let-7j
- mmu-mir-6999
- mmu-mir-137
- mmu-mir-1968
- mmu-mir-7027
- mmu-mir-3093
- mmu-mir-365-1
- mmu-mir-8090
- mmu-mir-1942
- mmu-mir-3095
- mmu-mir-218-1
- mmu-mir-3088
- mmu-mir-1931
- mmu-mir-7084
- mmu-mir-758
- mmu-mir-486a
- mmu-mir-7036a
- mmu-mir-686
- mmu-mir-15b
- mmu-mir-6372
- mmu-mir-1969
- mmu-mir-5112
- mmu-mir-6417
- mmu-mir-7015
- mmu-mir-122b
- mmu-mir-6344
- mmu-mir-187
- mmu-mir-6374
- mmu-mir-350
- mmu-mir-6973a
- mmu-mir-379
- mmu-mir-6956
- mmu-mir-1912
- mmu-mir-3064
- mmu-mir-329
- mmu-mir-6236
- mmu-mir-10b
- mmu-mir-5129
- mmu-mir-5126
- mmu-mir-30c-1
- mmu-mir-7092
- mmu-mir-30e
- mmu-mir-145a
- mmu-mir-6983
- mmu-mir-12191
- mmu-mir-1298
- mmu-mir-6927
- mmu-mir-1197
- mmu-mir-1264
- mmu-mir-5113
- mmu-mir-101c
- mmu-mir-6359
- mmu-mir-12204
- mmu-mir-5046
- mmu-mir-24-2
- mmu-mir-8094
- mmu-mir-7070
- mmu-mir-3074-2
- mmu-let-7g
- mmu-mir-9-1
- mmu-mir-3473e
- mmu-mir-299a
- mmu-mir-764
- mmu-mir-345
- mmu-mir-122
- mmu-mir-1970b
- mmu-mir-1962
- mmu-mir-2861
- mmu-mir-7085
- mmu-mir-378c
- mmu-mir-7681
- mmu-mir-448
- mmu-mir-5124b
- mmu-mir-6361
- mmu-mir-1911
- mmu-mir-6944
- mmu-mir-5108
- mmu-mir-16-2
- mmu-mir-6898
- mmu-mir-323
- mmu-mir-759
- mmu-mir-7224
- mmu-mir-23a
- mmu-mir-5104b
- mmu-mir-411
- mmu-mir-6335
- mmu-mir-7059
- mmu-mir-6963
- mmu-mir-6928
- mmu-mir-744
- mmu-mir-3552
- mmu-mir-143
- mmu-mir-8099-1
- mmu-mir-2139
- mmu-mir-147
- mmu-mir-27a
- mmu-mir-7023
- mmu-mir-7651
- mmu-mir-193b
- mmu-mir-7227
- mmu-mir-12196
- mmu-mir-6918
- mmu-mir-5620
- mmu-mir-3960
- mmu-mir-7233
- mmu-mir-128-2
- mmu-mir-6540
- mmu-mir-7087
- mmu-mir-3964
- mmu-mir-12202
- mmu-mir-6349
- mmu-mir-6399
- mmu-mir-6546
- mmu-mir-1947

Level 2: binding at a promoter supported by high-throughput data (18):
- mmu-mir-1192
- mmu-mir-1898
- mmu-mir-1956
- mmu-mir-199a-1
- mmu-mir-22
- mmu-mir-30d
- mmu-mir-449a
- mmu-mir-449b
- mmu-mir-449c
- mmu-mir-6371
- mmu-mir-664
- mmu-mir-6946
- mmu-mir-6967-2
- mmu-mir-7010
- mmu-mir-7669
- mmu-mir-7676-1
- mmu-mir-7676-2
- mmu-mir-7678

Transcription factor: Nr4a1 (nuclear receptor subfamily 4, group A, member 1)
